Sporosarcina pasteurii: curated Gene Ontology annotations
Source: UniProt-GOA
Evidence codes: EXP inferred from experiment; IDA direct assay

GTP binding (molecular function, GO:0005525)
- ureG (Urease accessory protein UreG): enables, IDA PMID:15542602

GTPase activity (molecular function, GO:0003924)
- ureG: enables, IDA PMID:15542602

magnesium ion binding (molecular function, GO:0000287)
- ureG: enables, IDA PMID:15542602

nickel cation binding (molecular function, GO:0016151)
- ureG: enables, IDA PMID:15542602

protein homodimerization activity (molecular function, GO:0042803)
- ureG: enables, IDA PMID:15542602

urease activity (molecular function, GO:0009039)
- ureC (Urease subunit alpha): enables, EXP PMID:30969470

zinc ion binding (molecular function, GO:0008270)
- ureG: enables, IDA PMID:15542602
